Organism: Homo sapiens
Source: miEAA, MNDR precursor

microRNAs (36):
hsa-mir-199b, hsa-mir-23a, hsa-mir-221, hsa-mir-30b, hsa-mir-1-2, hsa-mir-21, hsa-mir-424, hsa-mir-27a, hsa-mir-26b, hsa-mir-127, hsa-mir-29a, hsa-mir-30a, hsa-mir-10a, hsa-mir-214, hsa-mir-23b, hsa-mir-149, hsa-let-7d, hsa-mir-150, hsa-mir-18b, hsa-mir-31, hsa-mir-185, hsa-mir-29c, hsa-mir-139, hsa-mir-208a, hsa-mir-15b,
hsa-mir-1-1, hsa-mir-30e, hsa-mir-155, hsa-mir-133a-2, hsa-mir-140, hsa-mir-27b, hsa-mir-222, hsa-mir-30d, hsa-mir-10b, hsa-mir-133a-1, hsa-mir-195

microRNA set: Cardiac hypertrophy
